Disease: carnitine palmitoyltransferase II deficiency
Species: Homo sapiens
Database: Rat Genome Database disease ontology annotations
Description: A lipid metabolism disorder characterized by an enzymatic defect that prevents long-chain fatty acids from being transported into the mitochondria.
Identifier: DOID:0060235
Synonyms: carnitine palmitoyl transferase 2 deficiency; carnitine palmitoyltransferase 2 deficiency; carnitine palmitoyltransferase deficiency type 2; CPT2 deficiency; CPT-II; CPT II deficiency
Parent terms: is a lipid metabolism disorder
Child terms with annotated genes: Carnitine Palmitoyltransferase II Deficiency, Lethal Neonatal (1); Late-Onset Carnitine Palmitoyltransferase II Deficiency (1); Carnitine Palmitoyltransferase II Deficiency, Infantile (1)
Evidence codes: IAGP association of genotype and phenotype

Genes annotated directly (3):
- CPT2 (carnitine palmitoyltransferase 2): IAGP from ClinVar; IAGP from ClinVar PMID:10090476; IAGP from ClinVar PMID:10398215; 31 more
- SLC22A5 (solute carrier family 22 member 5): IAGP from ClinVar; IAGP from ClinVar PMID:10051646; IAGP from ClinVar PMID:10072434; 30 more
- CZIB (CXXC motif containing zinc binding protein): IAGP from ClinVar
